PMC9996877-12967 2023 4013 MOESM4 ESM.xlsx-Supplementary Table S9-Table S9 The Correlation Of CRS And Immune Checkpoint Genes TWIST1
Homo sapiens, Enrichr library Rummagene transcription factors

Study: PMC9996877
Set type: gene sets mined from supplementary tables of open-access papers
Resource: https://rummagene.com/

Genes (87):
ADORA2A, BTLA, BTN2A1, BTN2A2, BTN2A3P, BTNL9, CD160, CD200, CD200R1, CD200R1L, CD209, CD226, CD244, CD27, CD274, CD276, CD28, CD40, CD40LG, CD44, CD47, CD48, CD70, CD80, CD86,
CD96, CEACAM1, CEACAM5, CEACAM6, CEACAM7, CSF1R, CTLA4, HAVCR2, ICOS, ICOSLG, IDO1, IDO2, KIR2DL1, KIR2DL2, KIR2DL3, KIR2DL4, KIR2DL5A, KIR2DL5B, KIR2DP1, KIR2DS1, KIR2DS2, KIR2DS3, KIR2DS4, KIR2DS5, KIR3DL1,
KIR3DL2, KIR3DL3, KIR3DP1, KIR3DS1, LAG3, LAIR1, LAIR2, LGALS9, LGALS9B, LGALS9C, NRP1, PDCD1, PDCD1LG2, PSG1, PSG3, PSG4, PSG6, PSG7, PSG8, PSG9, PVR, SIRPA, TDO2, TIGIT, TNFRSF14,
TNFRSF18, TNFRSF25, TNFRSF4, TNFRSF8, TNFRSF9, TNFSF14, TNFSF15, TNFSF18, TNFSF4, TNFSF9, VSIR, VTCN1
